PD231624
Homo sapiens, Probes & Drugs

Targets (6):
- LEF: biochemical pActivity 4.6
- LMNA (lamin A/C): biochemical pActivity 5.1
- FFP: biochemical pActivity 4.75
- IMPA1 (inositol monophosphatase 1): biochemical pActivity 5.0
- ALDH1A1 (aldehyde dehydrogenase 1 family member A1): biochemical pActivity 7.45
- RORC (RAR related orphan receptor C): biochemical pActivity 4.45
